GO term: single-strand break-containing DNA binding
Species: Candida dubliniensis CD36
Database: Gene Ontology annotations
Description: Binding to damaged DNA containing single-strand breaks (SSBs).
Identifier: GO:1990165
Synonyms: single-strand break-containing damaged DNA binding; SSB-containing DNA binding
Parent terms: is a damaged DNA binding
Aspect: molecular function
Evidence codes: IEA electronic annotation

Genes annotated directly (2):
- CD36_28600 (uncharacterized protein): enables, IEA
- CD36_28780 (DNA 5'-adenosine monophosphate hydrolase): enables, IEA
